# corticosteroid-binding globulin deficiency

Organism: Homo sapiens
Source: DISEASES (Jensen lab), knowledge channel; confidence from 1 to 5

An adrenal gland disease characterized by decreased levels of serum corticosteroid-binding globulin and cortisol, and in some cases hypo- or hypertension, and muscle fatigue that has material basis in heterozygous or homozygous mutation in the SERPINA6 gene on chromosome 14q32.

Genes annotated directly (1):
- SERPINA6 (serpin family A member 6): confidence 5, MedlinePlus

Identifier: DOID:0090030
Synonyms: CBG deficiency; Transcortin Deficiency
Parent terms: is a monogenic disease; is a Fatigue; is a adrenal gland disease
